GO term: mRNA 5'-triphosphate monophosphatase activity
Species: Arabidopsis thaliana
Database: Gene Ontology annotations
Description: A 5'-end triphospho-[mRNA] + H2O = a 5'-end diphospho-[mRNA] + H+ + phosphate.
Identifier: GO:0140818
Synonyms: mRNA 5'-phosphatase activity
Parent terms: is a polynucleotide 5'-phosphatase activity; is a pyrophosphatase activity; is a catalytic activity, acting on RNA
Aspect: molecular function
Evidence codes: IEA electronic annotation

Genes annotated directly (3):
- AT3G09100 (mRNA capping enzyme family protein): enables, IEA
- AT5G01290 (mRNA capping enzyme family protein): enables, IEA
- AT5G28210 (mRNA capping enzyme family protein): enables, IEA
